Organism: Homo sapiens
Source: Enrichr library Rare Diseases AutoRIF ARCHS4 Predictions
Set type: genes associated with a disease
Resource: https://amp.pharm.mssm.edu/geneshot/

Genes (200):
ACP2, ACP5, ACTN1, ADAMTS2, ADGRA2, ALCAM, ANXA11, ARHGAP31, BMP1, C1QA, C1QC, CAPG, CAPN1, CAPN2, CAPNS1, CAVIN1, CCDC80, CD14, CD151, CD163, CD248, CD68, CD81, CEBPB, CHMP4B,
CHPF2, CKAP4, CLCA2, CLEC5A, CLMP, CLTB, CMKLR1, CNOT12, COL12A1, COL16A1, COL1A1, COL4A4, COL5A1, COL5A2, COL6A2, COL6A3, COL7A1, COL8A2, COPZ2, CSF1R, CTSB, CTSD, CTSL, CTSZ, CUEDC1,
CYFIP1, ECM1, EFEMP2, EHD2, EMILIN1, EMILIN2, EMP1, ENG, EPAS1, EVA1B, EVC, EXT2, FAM20C, FBLN2, FBLN5, FBN1, FCGRT, FKBP9, FN1, FOSL2, GAA, GAS6, GJB5, GM2A, GNAI2,
GNS, GPC1, GRINA, GRN, H6PD, HTRA1, IER3, IGFBP6, IL13RA1, INF2, ITGB5, JDP2, KCTD11, KIRREL1, LAMB2, LAMB3, LAMC1, LAMP1, LGALS1, LMNA, LOXL1, LOXL2, LRP1, LRP10, LTBP2,
MAN2B1, MAN2B2, MAP3K6, MAPKAPK2, MARVELD1, METRNL, MGAT1, MICALL1, MMP14, MMP2, MRC2, MVP, MXRA8, MYH9, MYL9, MYO1C, MYO9B, MYOF, NAGLU, NBL1, NDST1, NIBAN2, NPC2, NUCB1, OLFML2B,
OSMR, PARVA, PCOLCE, PDGFRB, PDLIM4, PERP, PHLDA3, PI4K2A, PLAUR, PLEKHM2, PLEKHO2, PLOD1, PLXNB2, PLXND1, PML, PNPLA6, PPARD, PSAP, PXDC1, RAB7B, RCN3, RNH1, RRAS, S100A11, SBNO2,
SCARF2, SDC1, SDF4, SEC61A1, SERINC2, SFN, SH3PXD2A, SH3PXD2B, SIRPA, SLAMF8, SLC12A4, SLC15A3, SLC16A3, SLC39A13, SLC49A3, SMTN, SNX33, SORBS3, SPHK1, SPSB1, SQOR, SRC, SRPX2, STEAP3, TBC1D2,
TCIRG1, TFE3, TGFBR2, TIMP2, TLN1, TMBIM1, TMEM114, TMEM119, TMEM127, TNFRSF1A, TNIP1, TNS3, TOM1, TPM4, TRIM29, TSPAN4, TYMP, UBTD1, UNC93B1, VASN, VEGFC, WDR1, WNT5B, ZDHHC5, ZYX

Gene list: Corneal dystrophy of Bowman layer type 1
